# HSFB4 binding targets

Organism: Arabidopsis thaliana
Source: Plant Cistrome DAP-seq (O'Malley et al. 2016)
Assay: DAP-seq on native, methylated leaf genomic DNA
Peaks: 234
Target rule: peak summit from 1,000 bp upstream to 200 bp downstream of the gene start

Genes with a peak near their start (54):
AT3G26560, AT2G29820, AT2G02750, AT5G11140, SYN1, AT1G04645, AT1G74240, AT3G26561, AT1G22110, AT3G02500, AT2G24680, SK19, VDAC4, AT3G48400, D2HGDH, HD2C, PCNA2, HSP70T-2, AT5G55770, AT2G01010, AT3G60180, HSFA7A, AT5G43660, AT1G65230, CDC48,
AT1G27090, AT4G12240, AT1G67470, AT5G46600, AT3G05327, ENODL11, AT4G08910, AT5G10340, AT1G44085, RABG3B, IMS2, AT5G18970, CDC48B, AT3G11770, AT1G73380, AT2G30615, AT2G01023, AT3G05835, AT5G52540, MAC5B, AT4G18450, SOL1, SUS6, AT3G17350, AT4G17585,
AT4G14272, UBC2, ALMT12, SLAH2

Family: HSF
Product: heat shock transcription factor B4
GEO sample: GSM1925355
